# cell proliferation involved in outflow tract morphogenesis (GO:0061325)

Organism: Homo sapiens
Source: miEAA, GO Annotations indirect mature

microRNAs (10):
- hsa-miR-153-5p
- hsa-miR-369-3p
- hsa-miR-374a-5p
- hsa-miR-374b-5p
- hsa-miR-377-3p
- hsa-miR-4517
- hsa-miR-494-3p
- hsa-miR-5583-3p
- hsa-miR-5692b
- hsa-miR-5692c
